cellular response to parathyroid hormone stimulus (GO:0071374)
Homo sapiens, miEAA, GO Annotations indirect mature

microRNAs (22):
hsa-let-7b-5p, hsa-let-7c-5p, hsa-miR-135b-5p, hsa-miR-204-5p, hsa-miR-21-5p, hsa-miR-214-3p, hsa-miR-218-5p, hsa-miR-223-3p, hsa-miR-23a-3p, hsa-miR-26b-5p, hsa-miR-335-5p, hsa-miR-4668-5p, hsa-miR-499a-3p, hsa-miR-548ae-3p, hsa-miR-548ah-3p, hsa-miR-548aj-3p, hsa-miR-548am-3p, hsa-miR-548aq-3p, hsa-miR-548j-3p, hsa-miR-548x-3p, hsa-miR-7844-5p, hsa-miR-92a-3p
